PC14
Homo sapiens, Harmonizome dataset CCLE Cell Line Gene CNV Profiles

Set type: cell line
Association: gene-cell line associations by copy number variation of gene across cell lines
Measurement: copy number variation by microarray

High copy number (743):
FAM124B, AP1S3, WDFY1, MIR4439, TLK1, MRPL44, SCG2, KCNE4, CUL3, EPHA4, SERPINE2, H3P6, ADAMTSL3, CCSER2, ARL4C, HJURP, MSL3B, SPP2, UGT1A1, LOC100286922, FARSB, MOGAT1, SGPP2, ACSL3, USP40,
ISCA2, NPC2, MIR4709, FCF1, PROX2, AREL1, RPS6KL1, DLST, SYNDIG1L, VRTN, ABCD4, VSX2, LTBP2, PGF, ZC2HC1C, EIF2B2, MLH3, NEK9, SCARNA6, SCARNA5, SAG, ATG16L1, DGKD, CYBRD1, FOS,
LINC01220, TMED10, BATF, FLVCR2, JDP2, NLRP13, NLRP4, NLRP11, ESRRB, LRRC74A, ANGEL1, VASH1, TGFB3, GPATCH2L, IFT43, TTLL5, ALDH6A1, BBOF1, CIPC, ZDHHC22, IRF2BPL, SLIRP, SLIRP-OT1, ALKBH1, ADCK1,
GSTZ1, NOXRED1, TMED8, SAMD15, VIPAS39, ISM2, AHSA1, MIR1260A, POMT2, NGB, TMEM63C, NRXN3, NYAP2, SNORC, NEU2, INPP5D, NGEF, DLX2, METAP1D, SPIN2A, DLX1, SH2D1A, HAT1, SLC25A12, DYNC1I2,
DNAJB3P, UGT1A3, TRPM8, UGT1A8, UGT1A9, UGT1A4, UGT1A10, UGT1A7, UGT1A5, UGT1A6, YLPM1, ACYP1, WHAMMP3, CCDC91, DCAF12L1, PRR32, SPTLC2, KCNJ13, GIGYF2, KCTD5, ERVK13-1, UQCRBP1, UBQLN2, EFHD1, NDUFA10,
COPS9, OTOS, OR6B3, PRR21, OR6B2, MIR4786, LOC150935, SVIL, KLF8, ASB1, IFT54, MIR2467, TWIST2, FLJ43879, MIR4269, MGC16025, MIR4441, ACKR3, GBX2, DRC11, MLPH, LRRFIP1, MOK, WDR20, HES6,
LOC643387, PER2, LOC151174, MTERF4, PPP1R7, SNED1, TRMT61A, CKB, BAG5, ZFYVE21, AMN, LINC00605, TNFAIP2, XRCC3, KLC1, COA8, EXOC3L4, SNORA28, EIF5, PPP1R13B, ANKRD9, MIR4309, CINP, CDC42BPB, TRAF3,
TECPR2, RCOR1, GOLGA8EP, ANKMY1, SNW1, GPC1, PP14571, MIR149, GPR35, DUSP28, LOC200772, CAPN10, RNPEPL1, STK25, PRLH, RAB17, SPIN3, AGXT, MAB21L4, LINC01107, HSP90AA1, CCDC140, SPIN2B, PAX3, MIR4440,
ASB18, COL6A3, COPS8, AGAP1, UBE2F-SCLY, UBE2F, KLHL30, ILKAP, ESPNL, SCLY, HDAC4, MIR1247, DIO3OS, DIO3, LINC00239, FARP2, HDLBP, SEPTIN2, ANO7, PPP2R5C, RBM44, RAMP1, PASK, MARK3, RFPL4A,
HERC2P7, AQP12A, AQP12B, SH3BP4, C22orf42, GOLGA8IP, MIR4437, THAP4, DTYMK, ATG4B, BOK, GREB1L, MIR1258, KIF1A, DYNC1H1, WIPF1, CHRNA1, CHN1, RTP5, PDCD1, ZNF385B, EVX2, HOXD13, CWC22, ING5,
NEUROD1, PPP1R1C, ITGA4, ITPRID2, CLEC18B, GPR155, ATP5MC3, MIR933, ATF2, SP9, LINC01305, CIRSR, SP3, SCRN3, LNPK, LINC01116, MIR1246, NCKAP1, DUSP19, NUP35, FRZB, DNAJC10, LOC728323, HOXD1, HOXD3,
HOXD4, MIR10B, HAGLR, MTX2, HOXD-AS2, HOXD10, HOXD12, HOXD8, HOXD9, HOXD11, ITGA6, PDE1A, NEU4, OLA1, UBE2E3, PDK1, RAPGEF4-AS1, IFT70B, IFT70A, ZNF329, ZNF274, RAPGEF4, LOC100129520, CERKL, ZSCAN18,
CCDC141, TTN-AS1, TTN, PRKRA, PJVK, FKBP7, OSBPL6, RBM45, ACTRT1, MAP3K20, CDCA7, MAP3K20-AS1, FAAH2, NBDY, PLEKHA3, MIR3128, LOC100130691, NFE2L2, HNRNPA3, AGPS, PDE11A, D2HGDH, LINC01020, RYR2, ICE1,
SRD5A1, MIR4278, TENT4A, LINC01018, UBE2QL1, PTGER4, LINC02145, MROH2B, MED10, TTC33, LOC100506548, RPL37, SNORD72, PRKAA1, CARD6, LOC283922, MAGEC1, SLC45A2, RXFP3, TARS1, LOC340113, ADAMTS12, RIMOC1, FBXO4, DCAF12L2,
GDNF, LOC646719, SLC1A3, CCL28, HMGCS1, SELENOP, CFAP90, FASTKD3, LOC648987, LOC153684, LOC100132356, ANXA2R, NIM1K, DAB2, C9, AMACR, C1QTNF3, NSUN2, ZBTB35, NUP155, CPLANE1, NIPBL, MIR4282, PLCXD3, IRX2-DT,
IRX2, C7, IL7R, SPEF2, SUB1, NPR3, IRX1, OXCT1, ADAMTS16, PRDM9, GAL3ST2, TAS2R1, NADK2, MTRR, MIR580, SKP2, MIR4636, LMBRD2, CCDC152, MIR4458, MIR4458HG, TMEM267, ADCY2, LOC729506, GHR,
SNHG18, SNORD123, LOC442132, C5orf34, PAIP1, PMCHL1, LOC340107, PURPL, MRPS30, FYB1, NOTCH1, ATPSCKMT, LSP1P3, CAPSL, UGT3A2, UGT3A1, MIR4279, DROSHA, C5orf22, MTMR12, ZFR, CDH9, CDH6, IRX4, WDR70,
EGFLAM-AS4, EGFLAM, RANBP3L, LINC01019, RICTOR, KCNQ5, LOC401177, MARCHF6, CCT5, MRPL36, NDUFS6, ANKRD33B, ROPN1L, MIR4277, C1QTNF3-AMACR, MIR3650, TTC23L, RAD1, DNAJC21, BRIX1, AGXT2, GTF3C1, IL21R-AS1, IL4R, NNT,
CDH18, DAP, FGF10, CMBL, LOC285692, BASP1-AS1, BASP1, SEMA5A, ARMC5, ZNF843, COX6A2, ITGAD, OSMR, TGFB1I1, SLC5A2, ZNF267, LIFR, PRLR, CDH12, RAI14, IL21R, FLJ21408, HERC2P9, MARCHF11, RETREG1,
ITGAM, ITGAX, AHSP, YBX3P1, RUSF1, ZNF622, BCKDK, PYDC1, FUS, PRSS8, PYCARD, KAT8, PRSS36, TRIM72, PCNP, TRMT10C, CLUHP3, KRABD5, LOC728613, BOK-AS1, KDM8, MIR4637, OTULINL, NSMCE1, MYO10,
GSG1L, C6, LNP1, LINC00882, ZBTB11-AS1, ZBTB11, RPL24, ZNF668, PRSS53, VKORC1, ZNF646, PLXNA1, SDHAP3, ANKH, OTULIN, LOC100130744, NEFH, LOC100862671, CCDC54, DNAH5, LRRC14B, CCDC127, PDCL3P4, PLEKHG4B, CDC50CP,
GUSBP1, LPCAT1, FBXL7, CEP97, AGMO, SLC7A5P1, COL8A1, SPN, QPRT, NXPE3, CDH10, MIR4457, CLPTM1L, TOMM70, SDHA, PDCD6, C16orf82, ARB2BP, IMPG2, STX4, SENP7, MIR5009, SLC6A3, AHRR, SLC9A3-OT1,
MIR4456, EXOC3-AS1, EXOC3, SLC9A3, TRIP13, XPO6, CLN3, APOBR, IL27, NUPR1, SGF29, SULT1A2, NFKBIZ, LOC152225, C16orf54, ZG16, MAZ, KIF22, PRRT2, TMEM45A, NIT2, FIMP1, ALDOA, TLCD3B, LOC613037,
CORO1A, DOC2A, HIRIP3, INO80E, TAOK2, TMEM219, PHKG1, SUMF2, PDZD2, BCL7C, CTF1, MIR762, FBXL19-AS1, MIR4519, LOC730183, GUSBP15, STX1B, HSD3B7, ORAI3, SETD1A, FBXL19, ALCAM, ZNF629, PHKG2, RNF40,
CFAP119, MIR3921, SBK1, TBC1D23, RRN3P2, ZPLD1, BRD9, NFATC2IP, MIR4517, PAGR1, MVP, CDIPT, CDIPTOSP, SEZ6L2, ASPHD1, CHCHD2, NUPR2, LOC100506688, MIR4635, NKD2, YPEL3, TBX6, PPP4C, GDPD3, MAPK3,
KCTD13, CCT6A, SNORA15, PSPH, NIPSNAP2, SEPTIN14, MRPS17, ZNF713, FBRS, SNORA30, ABI3BP, SRCAP, SULT1A1, HCN1, CBLB, DUBR, MIR4721, TUFM, CD19, RABEP2, LAT, SPNS1, SLC6A19, SMG1P5, GOLPH3,
FKBP9P1, CIP2A, NECTIN3, NECTIN3-AS1, SLC6A18, LINC01446, HPVC1, CMSS1, FILIP1L, RETNLB, TRAT1, OR5AC2, OR5H14, OR5H1, OR5H15, GABRR3, KATNIP, ATXN2L, LINC01205, DPPA4, ZBED2, LINC00635, HHLA2, MYH15, CD2BP2,
PLCXD2, ZNF688, ZNF764, ZNF785, ZNF689, CEP72, OR5H6, IFT57, CD96, C3orf52, MIR567, GCSAM, TAGLN3, ABHD10, TMPRSS7, TERT, GUCA1C, OR5K1, CLDND1, GPR15, OR5K2, CPOX, ST3GAL6-AS1, PHLDB2, SMA4,
GTF2H2B, SMN2, SMN1, SERF1B, SERF1A, SLC9C1, ARL6, LINC00488, C3orf85, DPPA2, LINC00636, TNRC6B, DZIP3, OR5K4, OR5H2, CD47, OR5K3, RIOX2, CRYBG3, SEPHS2, DCTPP1, LINC00273, SH2B1, ATP2A1, LOC100289092,
BBX, ST3GAL6, TBC1D10B, ZNF747, ZNF768, TRIO, SEPTIN1, ZNF771, MYL11, MIR4518, CEP128, DCBLD2, ITGAL, LINC01194, VOPP1, PRR14, ZNF48, LANCL2

Low copy number (689):
BCOR, UBE2M, MZF1, SERPINA3, TRUB1, DYNLT3, RPGR, POTEG, SEL1L, CHMP2A, CYB5B, H2AP, TSPAN7, CENPBD2P, SNORA79, GSTT2B, C6orf89, LOC100131691, MID1IP1, SERPINA4, SERPINA12, SERPINA5, SERPINA9, SERPINA11, SERPINA1,
SERPINA10, PPP4R4, IFI27L2, IFI27, IFI27L1, FAM181A, FAM181A-AS1, CCDC197, OTUB2, DDX24, GTF2A1, PRUNE1, SYNE3, SNHG10, GLRX5, SCARNA13, TCL1B, TCL1A, TCL6, GSKIP, PAPOLA, AK7, ATG2B, SERPINA13P, DICER1,
MIR3173, LINC01550, LOC645166, FLRT2, PTPN21, ZC3H14, SPATA7, TDP1, TTC8, TC2N, GPR68, CATSPERB, PPP4R3A, CALM1, BEGAIN, DLK1, SNORD113-2, MEG8, SNORD113-1, MIR337, MIR136, SNORD113-9, MIR431, SNORD113-4, RTL1,
MIR654, MIR543, SNORD114-28, MIR380, MIR381, MIR665, MIR379, MIR539, MIR494, SNORD114-31, SNORD114-8, MIR411, MIR299, MIR2392, SNORD113-5, MIR300, MIR432, SNORD114-1, MIR495, SNORD114-29, SNORD114-6, MIR376B, MIR376C, SNORD114-5, SNORD114-4,
MIR493, SNORD114-30, MIR127, SNORD114-15, SNORD114-27, SNORD114-10, MIR376A2, SNORD114-17, SNORD114-7, MIR433, MIR376A1, SNORD114-14, SNORD114-13, SNORD114-12, SNORD114-2, MIR1185-1, SNORD114-16, SNORD114-11, SNORD113-6, MIR1193, MIR487B, SNORD114-9, SNORD114-3, SNORD114-19, SNORD113-7,
MIR889, MIR1185-2, SNORD114-18, SLC25A47, SLC25A29, MIR409, MIR377, MIR345, MIR134, MIR412, MIR496, MIR410, MIR323B, MIR154, EVL, MIR656, DEGS2, MIR655, MIR382, MIR487A, MIR369, MIR668, MIR541, MIR485, YY1,
EML1, LINC02914, DGLUCY, SNORA11B, CYP46A1, LINC01148, MEG3, MIR770, CPSF2, ATXN3, NDUFB1, OTC, LINC01281, NBAS, SERPINA6, OR11H1, SETD3, VRK1, GSC, PSMC1, STON2, HISLA, FOXN3-AS2, RPS6KA5, GPR65,
WDR25, LINC00523, SNORD114-21, MIR329-2, MIR1197, SNORD114-25, MIR758, SNORD114-20, SNORD114-22, SNORD114-24, SNORD114-23, MIR323A, SNORD114-26, MIR329-1, WARS1, HHIPL1, TRIP11, SHISAL1, DZIP1, CCNK, CCDC85C, NRDE2, ACTR1A, C10orf95, SLC68A1,
C10orf95-AS1, FOXN3-AS1, EML5, KCNK13, LINC00642, MEG9, GALC, LOC388692, SEPTIN9, DOP1B, PRIMA1, TMEM63A, C14orf132, DICER1-AS1, KRT18, SUFU, ITPRIP, FTSJ1, SSX5, SSX3, PORCN, EBP, BDKRB2, LOC100129345, CTNNA1,
HLA-DQB2, OR11H12, CA10, ARAF, CFP, CDK16, TIMP1, MIR4769, USP11, INE1, NDUFB11, SNORA11C, SYN1, UBA1, RBM10, ELK1, ASB2, UXT-AS1, UXT, SLC38A5, TBC1D25, RBM3, WDR13, ZNF182, SPATA31A6,
UBR3, SSB, METTL5, KLHL23, PPIG, PHOSPHO2, CFAP210, EFCAB11, LOC642426, TUNAR, CES1P1, KCNK10, LINC01545, JADE3, ZNF157, ZNF41, RGN, MAGIX, GAGE12I, GAGE7, GAGE13, GAGE8, GATA1, SLC35A2, PIM2,
GAGE12J, GPKOW, PQBP1, CXXC1P1, PLP2, GAGE2A, SYP, GAGE5, PCSK1N, GAGE4, ERAS, FOXP3, GAGE2E, PRICKLE3, WDR45, PPP1R3F, GAGE12F, GAGE2B, GAGE2D, GAGE2C, TIMM17B, GAGE12E, GAGE12H, GAGE12B, GAGE12G,
WAS, SUV39H1, GAGE12D, GLOD5, CACNA1F, GAGE12C, CCDC22, GAGE1, GAGE6, MIR501, MIR500B, MIR362, MIR500A, MIR188, MIR502, MIR660, MIR532, CCNB3, BMP15, NUDT11, SP5, LINC01124, CLMN, DHRS9, SPC25,
CERS6-AS1, PHOSPHO2-KLHL23, FASTKD1, KLHL41, BBS5, KRT8, MPC1L, ATP6AP2, DDX3X, USP9X, CXorf38, MED14, LOC100132831, NYX, MALT1, OR2J2, KCTD18, B3GALT1, SYTL5, LOC100130452, GTF3C3, C2orf66, GPR34, FBLN5, ZNF674-AS1,
ZNF674, MIR222, RP2, MIR221, CCDC120, TFE3, GRIPAP1, OTUD5, KCND1, PRAF2, HDAC6, DGKK, AKAP4, SSX1, NUDT10, USP27X, USP27X-DT, BDKRB1, ZNF595, G6PC2, MIR561, ZSWIM2, OR51B5, NEMP2, ORMDL1,
ASNSD1, COL3A1, INPP1, MIR3606, MFSD6, MIR1245A, MIR1245B, PMS1, SLC40A1, HIBCH, MSTN, DIRC1, MIR3129, COL5A2, CCDC150, GPR82, CHST7, SRPX, ZNF81, PAGE1, PAGE4, GSTM2, ZNF718, TFPI, GULP1,
OCRL, FGF7P6, NABP1, NAB1, ANKAR, AKAP19, STK17B, FAM171B, KRABD4, SLC9A7, TLCD4-RWDD3, NOSTRIN, MIR4774, OSGEPL1, ANKRD44, WDR75, PPP1R2C, NUTM2G, SCN7A, MYO1B, DAZ2, ZC3H15, SLC39A10, PCGEM1, LAMB3,
NDP, MAOB, FUNDC1, MAOA, ZNF804A, LOC100506124, TTC21B, TTC21B-AS1, FOXN3, CCDC88C, UBAC1, GCG, FAP, DPP4, GCA, FSIP2, OCLN, GLS, ITGAV, CASK, DIPK2B, RPS6KA2, TMEM70, ELOC, KCNT1,
CAMSAP1, FLJ39080, MIR2052, IFIH1, CALCRL, STK39, CARF, WDR12, STAT4, MIR4316, CDK15, CAVIN2, TMEFF2, RGR, STAU2-AS1, GALNT3, RPL7, LOC100130301, RDH10, UBE2W, LY96, CCZ1, MIR5681A, MIR5681B, PSMD14,
ICA1L, GDAP1, FAM117B, LOC100506085, HECW2, SNORD11, SNORD70, SNORD11B, NOP58, DUSP21, CLCN5, ATP8A2, ANKRD30BP2, PI15, CRYGB, CRYGC, CRYGD, NACC2, PLEKHM3, TERF1, XIRP2, CD28, ZFHX4-AS1, NR4A2, GPD2,
ERMN, ACVR1, ZNF630, SSX6P, LOC200726, ADAM23, SNORA70F, HNF4G, LRP2, IDH1, IDH1-AS1, RPE, CRYGA, CCNYL1, METTL21A, MIR4775, FZD5, MIR4785, TBR1, SLC4A10, ICOS, FZD7, CTLA4, PEX2, ACVR1C,
SLC38A11, CYTIP, UPP2, SNORA41, EEF1B2, SNORD51, MIR3130-1, MIR3130-2, SCN3A, IL7, WDSUB1, SCN2A, GRB14, FIGN, ABCB11, MYL1, PKIA, ZC2HC1A, SBSPON, GSTTP2, SUMO1, CYP20A1, MSC, GALNT5, EFHC2,
NDUFS1, GCSHP3, COBLL1, CMKLR2, MDH1B, FASTKD2, SCN1A, CREB1, BAGE, NALCN-AS1, PTER, NRP2, MAP2, ACADL, LOC100507443, C2orf80, CD302, TRPA1, LOC392232, TRIM39, TRIM39-RPP21, KCNH7, KANSL1L, LOC100132891, CCDC148-AS1,
TBC1D3B, INO80D, ZDBF2, MARCHF7, CPO, CRISPLD1, PTH2R, PIKFYVE, LANCL1, JPH1, TRAM1, ITGB6, ZFHX4, LOC100144595, ABI2, RAPH1, MIR2355, PKP4, STAU2, PRDM14, HCG17, HCG18, TANK, RBMS1, LOC286190,
LACTB2, SCN9A, UNC80, RPRM, CPS1, CPS1-IT1, POTEH, LOC286189, PGAP1, PLA2R1, SLCO5A1, SULF1, SNORD87, SNHG6, LOC100130451, BMPR2, LINC01289, STAT1, NCOA2, CCDC148, VCPIP1, C8orf44, COPS5, LY75, TCF24,
PPP1R42, SNTG1, CSPP1, CYP7A1, LINC00968, MYBL1, VXN, RRS1-DT, TRIM55, CRH, LINC00967, LY75-CD302, DAPL1, BPNT2, BAZ2B, PTTG3P, GGH, YTHDF3, TTPA, LINC00588, LOC286177, MIR124-2, MIR124-2HG, UBXN2B, SDCBP,
ADHFE1, PENK, RRS1, LINC01299, MIR548F2, SHROOM4, NKAIN3, LOC401463, BHLHE22, LINC00251, RPS20, SNORD54, SOX17, MOS, C8orf44-SGK3, SGK3, SBF1P1, TCEA1, MCMDC2, NSMAF, DNAJC5B, ARMC1, XKR9, TTC7B, LYPLA1,
MRPL15, RP1, MIR4470, ASPH, TMEM68, TGS1, NPBWR1, ALKAL1, CYP7B1, PLAG1, MIR4776-2, MIR4776-1, MYO3B, MIR548H4
